Organism: Homo sapiens
Source: Harmonizome dataset GO Biological Process Annotations 2023
Set type: biological process
Association: gene-biological process associations from curated gene annotations
Measurement: association by literature curation

Genes (26):
AICDA APOBEC3A APOBEC3B APOBEC3C APOBEC3D APOBEC3F APOBEC3G APOBEC3H BTBD18 DDX4 MOV10 MYBL1 PIWIL1 PIWIL2 PIWIL4 SIRT6 SIRT7 SMYD5 SPOCD1 TDRD12 TDRD9 TEX15 TEX19 UBR2 ZNF91
ZNF93

Gene list: negative regulation of transposition
Any process that decreases the frequency, rate or extent of transposition. Transposition results in the movement of discrete segments of DNA between nonhomologous sites. (Gene Ontology, GO_0010529)
Link: http://amigo.geneontology.org/amigo/term/GO_0010529
